Gene set: TG(22:4(7Z,10Z,13Z,16Z)/20:1(11Z)/22:4(7Z,10Z,13Z,16Z))
Species: Homo sapiens
Database: Harmonizome dataset HMDB Metabolites of Enzymes
Link: http://www.hmdb.ca/metabolites/HMDB54739
Set type: metabolite
Association: protein-metabolite associations by manual literature curation
Measurement: association by literature curation

Genes (34):
APOA1, APOA4, APOA5, APOB, APOC3, APOE, CD36, CEL, CES1, CETP, CPT1A, CPT1B, CPT2, DGAT1, DGAT2, LIPA, LIPC, LIPE, LIPF, LIPG, LPL, MGLL, MOGAT1, MOGAT2, MOGAT3,
MTTP, P4HB, PLB1, PNLIP, PNLIPRP1, PNLIPRP2, PNPLA3, PNPLA4, SLC27A1
